Fc-gamma receptor signaling pathway
Bos taurus, Gene Ontology annotations

The series of molecular signals initiated by the binding of the Fc portion of immunoglobulin G (IgG) to an Fc-gamma receptor on the surface of a target cell, and ending with the regulation of a downstream cellular process, e.g. transcription. The Fc portion of an immunoglobulin is its C-terminal constant region.

Identifier: GO:0038094
Synonyms: Fc-gamma receptor signalling pathway
Parent terms: is a Fc receptor signaling pathway
Child terms with annotated genes: Fc-gamma receptor signaling pathway involved in phagocytosis (2)
Aspect: biological process
Evidence codes: IBA biological aspect of ancestor; IEA electronic annotation

Genes annotated directly (1):
- FCER1G (Fc epsilon receptor Ig): involved in, IBA

Genes annotated directly: involved in, IEA (6):
FCGR3A, FCGR2B, CD247, FCGR1A, FCGR2A, LCK

Further genes annotated to more specific terms (2):
IFNG MYO1G
